phosphatidylserine
Homo sapiens, Harmonizome dataset GeneRIF Biological Term Annotations

Set type: biological term
Association: gene-biological term associations from literature-supported statements describing functions of genes
Measurement: association by literature curation

Genes (75):
ABCA1 ABCA7 ANXA5 APOH APP AQP5 ATP8A2 ATP8B1 AXL BAG6 BCL2 CALR CASP3 CD300A CD36 CD47 CDC50A CXCL16 EDIL3 ELP1 EPB41 F10 F2 F2R F2RL3
F3 F5 F7 F8 F9 FAS GABARAP GABARAPL2 GAS6 GP6 GZMK HAVCR1 HAVCR2 HMGB1 HTR2A HTR2C JAK2 JMJD6 KNG1 LGALS1 LGALS2 LGALS3 LGALS4 LGALS8 LPA
MAP1LC3A MAPK1 MAPK14 MAPK3 MFGE8 MPO NFKB1 OLR1 P2RX7 PLA2G2A PLAUR PPARD PRAM1 PRKCA PROC PTDSS1 PTDSS2 RHOA SELP STAB2 TIMD4 TLR2 TLR4 WNT1 XKR8
